Organism: Homo sapiens
Source: DISEASES (Jensen lab), knowledge channel; confidence from 1 to 5

Genes annotated directly: confidence 5, MedlinePlus (7):
SEMA3C, NOTCH2, NRG3, ABCA2, SEMA3D, JAG1, NRG1

Genes annotated directly: confidence 5, MedlinePlus | confidence 4, UniProtKB-KW (6):
- EDNRB (endothelin receptor type B)
- SOX10 (SRY-box transcription factor 10)
- NRTN (neurturin)
- EDN3 (endothelin 3)
- RET (ret proto-oncogene)
- GDNF (glial cell derived neurotrophic factor)

Genes annotated directly: confidence 4, UniProtKB-KW (4):
ECE1 KIFBP L1CAM ZEB2

Term: ICD10:Q4
